Organism: Danio rerio
Source: Gene Ontology annotations
Aspect: biological process
Evidence codes: ISS sequence or structural similarity

Genes annotated directly (1):
- supv3l1 (SUV3-like helicase): involved in, ISS

GO term: mitochondrial mRNA surveillance
The set of processes involved in identifying and degrading messenger RNA (mRNA) within the mitochondrion.
Identifier: GO:0035946
Synonyms: mitochondrial aberrant RNA catabolic process; mitochondrial messenger RNA surveillance; mitochondrial mRNA quality control
Parent terms: is a mitochondrial mRNA catabolic process; is a mitochondrial RNA surveillance
